# nuclear thyroid hormone receptor binding

Organism: Gallus gallus
Source: Gene Ontology annotations
Aspect: molecular function
Evidence codes: IBA biological aspect of ancestor; IEA electronic annotation; ISS sequence or structural similarity; TAS traceable author statement

Binding to a nuclear thyroid hormone receptor.

Genes annotated directly (6):
- MED1 (mediator complex subunit 1): enables, ISS; IBA; IEA
- ACACA (acetyl-CoA carboxylase alpha): enables, TAS PMID:16931873
- MED17 (mediator complex subunit 17): enables, IEA; ISS
- MED24 (mediator complex subunit 24): enables, IEA; ISS
- NCOR1 (nuclear receptor corepressor 1): enables, IBA
- MED1L (mediator complex subunit 1 like): enables, IBA

Genes annotated directly: enables, IEA (9):
- ARID5A (AT rich interactive domain 5A (MRF1-like))
- BRD8 (bromodomain containing 8)
- GTF2H1 (general transcription factor IIH subunit 1)
- MED12 (mediator complex subunit 12)
- MED16 (mediator complex subunit 16)
- MED4 (mediator complex subunit 4)
- NCOA6 (nuclear receptor coactivator 6)
- TAF7 (TATA-box binding protein associated factor 7)
- THRAP3 (thyroid hormone receptor associated protein 3)

Identifier: GO:0046966
Parent terms: is a nuclear receptor binding
